sparse eyelashes
Homo sapiens, Harmonizome dataset HPO Gene-Disease Associations

Decreased density/number of eyelashes. (Human Phenotype Ontology, HP_0000653)

Link: http://compbio.charite.de/hpoweb/showterm?id=HP:0000653
Set type: phenotype
Association: gene-phenotype associations by mapping disease genes to disease phenotypes
Measurement: association by data aggregation

Genes (30):
ALX1 BANF1 CDH3 CLDN1 DKC1 DOLK DSG4 DSP EBP EDA EDAR FIG4 GJB2 GJB6 HR LIPH LMNA LPAR6 MBTPS2 NECTIN1 NECTIN4 NOP10 RMRP RNU4ATAC SAT1
SF3B4 TCOF1 TMCO1 TP63 ZMPSTE24
